LOFEXIDINE
Homo sapiens, DGIdb

Targets (4):
- ADRA2A (adrenoceptor alpha 2A): agonist; GuideToPharmacology, TEND, TTD, TdgClinicalTrial
- CYP2D6 (cytochrome P450 family 2 subfamily D member 6 (gene/pseudogene)): FDA, PharmGKB
- ADRA2C (adrenoceptor alpha 2C): agonist; GuideToPharmacology, TEND, TdgClinicalTrial
- ADRA2B (adrenoceptor alpha 2B): agonist; GuideToPharmacology, TEND, TdgClinicalTrial
